Organism: Homo sapiens
Source: Harmonizome
Disease-gene interactions from manually curated literature

Cardiomyopathy, Familial Hypertrophic, 4: MYBPC3
Congenital hypertrichosis lanuginosa: HTC1
Phosphoribosylpyrophosphate Synthetase Superactivity: PRPS1
  Phosphoribosylpyrophosphate (PRPP) synthetase superactivity is an X-linked disorder of purine metabolism associated with hyperuricemia and hyperuricosuria, and comprising two forms: an early-onset severe form characterized by gout, urolithiasis, and neurodevelopmental anomalies, and a mild late-onset form with no neurologic involvement. (Orphanet Rare Disease Ontology, Orphanet_3222)
Aortic aneurysm, familial thoracic 4: MYH11
Mental Retardation, Autosomal Recessive 13: TRAPPC9
Long Qt Syndrome 5: KCNE1
Pyloric Stenosis, Infantile Hypertrophic 1: NOS1
Paroxysmal ventricular fibrillation: SCN5A, DPP6
  Catecholaminergic polymorphic ventricular tachycardia (CPVT) is a severe genetic arrhythmogenic disorder characterized by adrenergically induced ventricular tachycardia (VT) manifesting as syncope and sudden death. (Orphanet Rare Disease Ontology, Orphanet_3286)
HEARING LOSS, CISPLATIN-INDUCED, SUSCEPTIBILITY TO: COMT, CIHL, TPMT, ACYP2
Syndactyly, type v: HOXD13
Periventricular Nodular Heterotopia: FLNA
  A congenital nervous system abnormality characterized by non proper migration of neurons during the early development of the fetal brain. (Human Disease Ontology, DOID_0050454)
Pyruvate Dehydrogenase E2 Deficiency: DLAT
  Pyruvate dehydrogenase E2 deficiency is a very rare form of pyruvate dehydrogenase deficiency (PDHD, see this term) characterized by variable lactic acidosis and neurological dysfunction, mainly appearing during childhood. (Orphanet Rare Disease Ontology, Orphanet_79244)
Amyloidosis, Hereditary, Transthyretin-Related: TTR
  An amyloidosis that is characterized by a loss of sensation in the extremities, cardiomyopathy, nephropathy, vitreous opacities, and CNS amyloidosis resulting from abnormal deposits of amyloid protein in the body's organs and tissues and has_material_basis_in autosomal dominant inheritance of mutations in the TTR gene. (Human Disease Ontology, DOID_0050638)
Machado-Joseph Disease: ATXN3
  A spinocerebellar ataxia that is characterized by slow degeneration of the hindbrain and has_material_basis_in expansion of CAG triplet repeats (glutamine) in the ATXN3 gene. (Human Disease Ontology, DOID_1440)
Muenke Syndrome: FGFR3
Craniometaphyseal Dysplasia, Autosomal Dominant: ANKH
Diabetes Mellitus, Insulin-Dependent, 17: IDDM17
Pyloric Stenosis, Infantile Hypertrophic, 5: IHPS5
Deafness, Autosomal Recessive 71: DFNB71
Mental Retardation, Severe, With Spasticity And Pigmentary Tapetoretinal Degeneration: MRST
Hearing Loss, Conductive: EYA1
  An abnormality of vibrational conductance of sound to the inner ear leading to impairment of sensory perception of sound. (Human Phenotype Ontology, HP_0000405)
NIGHT BLINDNESS, CONGENITAL STATIONARY, TYPE 1C: TRPM1
Pierre Robin syndrome with fetal chondrodysplasia: COL11A2
CATARACT 32, MULTIPLE TYPES: CTAA1
Myopia 1: MYP1
Mitral Valve Prolapse, Myxomatous 3: DZIP1
FAMILIAL COLD AUTOINFLAMMATORY SYNDROME 1: NLRP3
Ehlers-Danlos syndrome, cardiac valvular form: COL1A2
ATRIAL SEPTAL DEFECT 7 WITH OR WITHOUT ATRIOVENTRICULAR CONDUCTION DEFECTS: NKX2-5
Embolism, Cholesterol: PLAU, PLAT

Collection: CTD Gene-Disease Associations
